intracellular protein transmembrane transport (GO:0065002)
Caenorhabditis elegans, WormEnrichr library GO Biological Process AutoRIF

Set type: genes linked to the term through PubMed papers that mention both

Genes (135):
- sep-1 (Separin homolog sep-1)
- catp-6 (Cation-transporting ATPase 13A3;Cation-transporting P-type ATPase N-terminal domain-containing protein;putative cation-transporting ATPase catp-6)
- lmp-1 (LAMP family protein lmp-1)
- fan-1 (Fanconi-associated nuclease;Fanconi-associated nuclease 1 homolog)
- mttu-1 (putative mitochondrial tRNA-specific 2-thiouridylase 1)
- vps-33.2 (Vacuolar protein sorting-associated protein 33B)
- unc-64 (Syntaxin-1A homolog)
- mif-3 (MIF-like protein mif-3)
- myrf-2 (Myelin regulatory factor homolog 2, N-terminal)
- catp-7 (Cation-transporting ATPase)
- ced-2 (Cell death abnormality protein 2;SH3 domain-containing protein)
- sod-3 (Superoxide dismutase)
- zyg-12 (Zygote defective protein 12)
- glod-4 (Glyoxalase 1)
- rad-51 (DNA repair protein RAD51 homolog)
- rab-10 (Ras-related protein Rab-10)
- daf-4 (Cell surface receptor daf-4;Serine/threonine-protein kinase receptor;receptor protein serine/threonine kinase)
- hal-3 (uncharacterized protein)
- nekl-2 (Serine/threonine-protein kinase nekl-2)
- mtcu-2 (Protein MTO1 homolog, mitochondrial)
- sek-3 (mitogen-activated protein kinase kinase)
- chup-1 (Cholesterol uptake protein 1)
- vps-33.1 (Vacuolar protein sorting-associated protein 33A)
- mlt-2 (ANK_REP_REGION domain-containing protein)
- skn-1 (BZIP domain-containing protein;Protein skinhead-1)
- daf-2 (Insulin-like receptor subunit beta;Protein kinase domain-containing protein;receptor protein-tyrosine kinase)
- mig-14 (Protein wntless homolog)
- ced-5 (Dedicator of cytokinesis protein 1)
- ubc-22 (UBiquitin Conjugating enzyme)
- sgk-1 (Serine/threonine-protein kinase sgk-1)
- txl-1 (Thioredoxin-like protein)
- miro-1 (Mitochondrial Rho GTPase 1)
- unc-68 (Ryanodine receptor)
- sma-6 (Serine/threonine-protein kinase receptor sma-6)
- ftn-1 (Ferritin)
- hsf-1 (Heat shock transcription factor hsf-1)
- ehs-1 (Eps15 (endocytosis protein) Homologous Sequence)
- snx-1 (PX domain-containing protein)
- madd-4 (Protein madd-4)
- ajm-1 (Apical junction molecule;Apical junction molecule ajm-1)
- mel-28 (Protein mel-28)
- rab-6.2 (Ras-related protein rab-6.2)
- cyp-23A1 (CYtochrome P450 family)
- mxl-2 (Max-like protein homolog 2)
- tba-6 (Tubulin alpha chain)
- lars-1 (Leucine--tRNA ligase)
- mai-1 (ATPase inhibitor mai-1, mitochondrial)
- chn-1 (E3 ubiquitin-protein ligase CHIP)
- ctl-1 (Catalase-2)
- flcn-1 (Folliculin;Folliculin DENN domain-containing protein;UDENN FLCN/SMCR8-type domain-containing protein)
- rme-4 (UDENN domain-containing protein)
- snb-1 (Synaptobrevin-1)
- nekl-3 (Serine/threonine-protein kinase nekl-3)
- slc-25A37 (Mitoferrin)
- cup-5 (Polycystin cation channel PKD1/PKD2 domain-containing protein)
- lrk-1 (Leucine-rich repeat serine/threonine-protein kinase 1)
- vab-3 (Paired box protein 6 homolog)
- cccp-1 (CARD domain-containing protein)
- glo-4 (X-linked retinitis pigmentosa GTPase regulator homolog)
- hlh-30 (Helix-loop-helix protein 30)
- syx-4 (Putative syntaxin-4)
- sek-1 (Dual specificity mitogen-activated protein kinase kinase sek-1)
- rab-35 (Ras-related protein Rab-35)
- age-1 (Phosphatidylinositol 3-kinase age-1)
- lyst-1 (BEACH domain-containing protein)
- ina-1 (Integrin alpha ina-1)
- mev-1 (Succinate dehydrogenase cytochrome b560 subunit, mitochondrial)
- mdt-28 (Coiled-coil domain-containing protein mdt-28)
- vit-2 (Vitellogenin-2)
- exc-4 (Chloride intracellular channel exc-4)
- acs-20 (long-chain-fatty-acid--CoA ligase)
- cep-1 (Transcription factor cep-1)
- glo-3 (Gut granule LOss)
- ttll-11 (Tubulin polyglutamylase ttll-11)
- exc-9 (Cysteine-rich protein 1)
- mtcu-1 (TrmE-type G domain-containing protein)
- mai-2 (ATPase inhibitor mai-2, mitochondrial)
- dlk-1 (Mitogen-activated protein kinase kinase kinase dlk-1)
- catp-5 (Cation-transporting ATPase;Cation-transporting ATPase catp-5)
- rab-7 (Ras-related protein Rab-7a)
- eva-1 (Protein eva-1;SUEL-type lectin domain-containing protein)
- arf-6 (ADP-ribosylation factor 6)
- sun-1 (Sun domain-containing protein 1)
- ehbp-1 (EH domain-binding protein 1)
- ced-1 (Cell death abnormality protein 1)
- fath-1 (Fatty acid 2-hydroxylase)
- rme-8 (J domain-containing protein)
- fpn-1.1 (Solute carrier family 40 member)
- exl-1 (Chloride intracellular channel exl-1)
- snx-3 (Sorting nexin-3)
- rab-5 (small monomeric GTPase)
- madd-3 (Protein kinase domain-containing protein;putative dual specificity protein kinase madd-3)
- misc-1 (Mitochondrial 2-oxoglutarate/malate carrier protein)
- ucr-11 (Cytochrome b-c1 complex subunit 10)
- rab-6.1 (Ras-related protein rab-6.1)
- myrf-1 (Myelin regulatory factor homolog 1, N-terminal)
- lig-4 (DNA ligase IV)
- unc-83 (KASH domain-containing protein;Nuclear migration protein unc-83)
- tiar-2 (RRM domain-containing protein)
- ubc-18 (Ubiquitin-conjugating enzyme E2 ubc-18)
- unc-84 (Nuclear migration and anchoring protein unc-84)
- ubc-20 (UBC core domain-containing protein)
- hgrs-1 (Hepatocyte growth factor-regulated tyrosine kinase substrate)
- unc-40 (Netrin receptor unc-40)
- pmk-3 (Mitogen-activated protein kinase pmk-3;mitogen-activated protein kinase)
- glb-1 (Globin-like protein)
- sod-5 (Superoxide dismutase)
- crtc-1 (CREB-regulated transcription coactivator 1 homolog)
- tbc-10 (Rab-GAP TBC domain-containing protein)
- atfs-1 (Stress activated transcription factor atfs-1)
- C30H6.8 (protein-disulfide reductase)
- mlt-4 (ANK_REP_REGION domain-containing protein)
- glr-1 (Glutamate receptor 1)
- dyn-1 (Dynamin)
- ceh-23 (Homeobox protein ceh-23)
- lbp-3 (Cytosolic fatty-acid binding proteins domain-containing protein;Fatty acid-binding protein homolog 3)
- dhc-1 (Dynein heavy chain, cytoplasmic)
- gst-14 (glutathione transferase)
- trx-3 (protein-disulfide reductase)
- daf-16 (Forkhead box protein O)
- pnp-1 (Purine nucleoside phosphorylase)
- mdl-1 (Mad-like protein 1)
- trak-1 (HAP1 N-terminal domain-containing protein)
- mlt-3 (SAM domain-containing protein)
- apm-3 (MHD domain-containing protein)
- nrde-3 (Nuclear RNAi defective-3 protein)
- aak-2 (5'-AMP-activated protein kinase catalytic subunit alpha-2)
- glo-1 (Ras-related protein Rab)
- hsp-16.2 (Heat shock protein hsp-16.2;SHSP domain-containing protein)
- rrf-1 (RNA-directed RNA polymerase)
- ccpp-1 (Cytosolic carboxypeptidase 1)
- vps-35 (Vacuolar protein sorting-associated protein 35)
- isp-1 (Cytochrome b-c1 complex subunit Rieske, mitochondrial)
- mml-1 (BHLH domain-containing protein;Protein WBSCR14 homolog)
- unc-23 (BAG domain-containing protein)
